Relations of Homo sapiens SPRY2 in curated interaction databases, through Pathway Commons

SPRY2 interacts with ADAMTSL4 (IntAct/BioGRID/HPRD) [PMID 16189514]; AQP1 (IntAct/BioGRID) [PMID 25416956]; ATRIP (IntAct/BioGRID) [PMID 25416956]; BAG3 (BioGRID) [PMID 32296183]; BET1 (HPRD) [PMID 16189514]; BRAF (BioGRID) [PMID 19690147]; CAB39 (BioGRID) [PMID 26186194]; CATSPER1 (IntAct/BioGRID) [PMID 25416956, 32296183]; CAV3 (BioGRID) [PMID 33961781]; CBL (BIND/IntAct/BioGRID/HPRD) [PMID 11053437, 11983899, 12234920, 12402043, 12593795, 12593796 and 14 more]; CBLB (BIND/HPRD) [PMID 11053437]; CBLC (HPRD) [PMID 12234920]; CDC42EP4 (BioGRID) [PMID 33961781]; CHRD (IntAct/BioGRID) [PMID 25416956]; CHRNG (IntAct/BioGRID) [PMID 25910212]; CREB5 (IntAct/BioGRID) [PMID 25416956]; CRIP2 (IntAct/BioGRID) [PMID 21900206]; CRMP1 (IntAct/BioGRID) [PMID 21900206]; CSTB (IntAct/BioGRID) [PMID 21900206]; CTH (IntAct/BioGRID) [PMID 28514442]; CTNNA3 (BioGRID) [PMID 23718855]; CTSB (IntAct/BioGRID) [PMID 21900206]; DDX39A (BioGRID) [PMID 32393512]; DGCR6 (BioGRID) [PMID 24722188]; DNM2 (IntAct/BioGRID) [PMID 21900206].
SPRY2 interacts with DSCR9 (IntAct) [PMID 35914814]; DYRK1A (IntAct) [PMID 35914814]; EGLN1 (BioGRID) [PMID 22006925]; EGLN2 (BioGRID) [PMID 22006925]; EGLN3 (BioGRID) [PMID 22006925]; EIF4E2 (IntAct/BioGRID) [PMID 25416956]; ELAVL1 (BioGRID) [PMID 19322201]; EPHX1 (BioGRID) [PMID 33961781]; FAIM (IntAct/BioGRID) [PMID 25416956]; FAM219A (IntAct/BioGRID) [PMID 21900206]; FBN1 (IntAct/BioGRID) [PMID 21900206]; FBXO7 (BioGRID) [PMID 27503909]; FRS2 (BioGRID) [PMID 15004239]; FRS3 (IntAct/BioGRID) [PMID 25416956]; FXR1 (IntAct/BioGRID) [PMID 21653829]; FXR2 (IntAct/BioGRID) [PMID 21653829]; GNE (IntAct/BioGRID) [PMID 25416956]; GNPDA2 (BioGRID) [PMID 33961781]; GP9 (IntAct/BioGRID) [PMID 25416956]; GPRIN2 (IntAct/BioGRID/HPRD) [PMID 16189514]; GRAP2 (IntAct/BioGRID) [PMID 25416956, 32296183]; GRB2 (IntAct/BioGRID/HPRD) [PMID 10940627, 12402043, 15004239, 16893902, 17255109, 17974561 and 1 more]; GRN (IntAct/BioGRID) [PMID 25910212]; HEXIM2 (IntAct/BioGRID) [PMID 25416956]; HGS (BioGRID) [PMID 17320394].
SPRY2 interacts with HIF1A (BioGRID) [PMID 27281823]; HNRNPLL (BioGRID) [PMID 26871637]; HOXA1 (BioGRID) [PMID 32296183]; HRAS (BioGRID) [PMID 18048363]; HSD3B7 (IntAct/BioGRID) [PMID 21516116, 25416956]; ITSN1 (BioGRID) [PMID 22558309]; KDM1A (IntAct/BioGRID) [PMID 23455924]; KIAA1549 (BioGRID) [PMID 19690147]; KIF1A (IntAct/BioGRID) [PMID 24722188]; KRAS (BioGRID) [PMID 34079125]; KRTAP10-1 (BioGRID) [PMID 25416956]; KRTAP10-11 (IntAct/BioGRID) [PMID 25416956]; KRTAP10-3 (BioGRID) [PMID 25416956]; KRTAP10-5 (IntAct/BioGRID) [PMID 25416956]; KRTAP10-8 (IntAct/BioGRID) [PMID 25416956]; KRTAP10-9 (IntAct/BioGRID) [PMID 25416956]; KRTAP4-11 (IntAct/BioGRID) [PMID 25416956]; KRTAP4-12 (IntAct/BioGRID/HPRD) [PMID 16189514, 25416956]; KRTAP4-7 (IntAct/BioGRID) [PMID 25416956]; KRTAP5-6 (IntAct/BioGRID) [PMID 25416956]; KRTAP5-9 (IntAct/BioGRID) [PMID 25416956]; KRTAP9-2 (IntAct/BioGRID) [PMID 25416956]; KRTAP9-4 (IntAct/BioGRID) [PMID 25416956]; LASP1 (IntAct/BioGRID) [PMID 25416956]; LCE1A (BioGRID) [PMID 32296183].
SPRY2 interacts with LCE1B (IntAct/BioGRID) [PMID 25416956, 29892012, 31515488]; LCE1C (BioGRID) [PMID 32296183]; LCE1F (BioGRID) [PMID 32296183]; LCE2D (IntAct/BioGRID) [PMID 25416956]; LCE3C (IntAct/BioGRID) [PMID 25416956]; LCE3E (IntAct/BioGRID) [PMID 25416956]; LCE4A (IntAct/BioGRID) [PMID 25416956]; LCN1 (BioGRID) [PMID 33961781]; LONRF1 (IntAct/BioGRID) [PMID 25416956]; MAPKBP1 (IntAct/BioGRID) [PMID 25416956]; MB21D2 (BioGRID) [PMID 32296183]; MDFI (IntAct/BioGRID) [PMID 25416956]; MEOX2 (IntAct/BioGRID) [PMID 25416956]; MID2 (IntAct/BioGRID) [PMID 25416956]; MKNK1 (BioGRID) [PMID 16479008]; MLLT6 (IntAct/BioGRID) [PMID 25416956]; NCK2 (IntAct/BioGRID) [PMID 25416956]; NDUFA2 (BioGRID) [PMID 33961781]; NEDD4 (BioGRID) [PMID 19864419]; NR1H2 (IntAct/BioGRID) [PMID 21900206]; NUBP1 (IntAct/BioGRID) [PMID 21900206]; NUFIP2 (IntAct/BioGRID) [PMID 21653829]; OTX1 (IntAct/BioGRID) [PMID 21516116, 25416956]; PACSIN3 (IntAct/BioGRID) [PMID 25416956]; PLS1 (IntAct/BioGRID) [PMID 26186194, 28514442].
SPRY2 interacts with PLSCR1 (IntAct/BioGRID/HPRD) [PMID 16189514]; PPP2CA (BioGRID) [PMID 17255109, 17974561]; PPP2R1A (BioGRID) [PMID 17255109]; PRKAB2 (IntAct/BioGRID) [PMID 24722188, 25416956, 32296183]; PRKCD (BioGRID) [PMID 19458088]; PRKD1 (BioGRID) [PMID 19458088]; PTGER3 (IntAct/BioGRID) [PMID 25416956]; PTPN11 (HPRD) [PMID 15031289]; RAF1 (BioGRID/HPRD) [PMID 12717443]; RNF123 (BioGRID) [PMID 29676528]; RTF2 (IntAct/BioGRID) [PMID 21900206]; RUNX1T1 (IntAct/BioGRID) [PMID 25416956, 32296183]; S100A13 (IntAct/BioGRID) [PMID 28514442]; SDHB (IntAct/BioGRID) [PMID 21900206]; SEMA5B (IntAct/BioGRID) [PMID 21900206]; SH3KBP1 (IntAct/BioGRID) [PMID 15962011, 25416956, 32296183]; SHFL (IntAct/BioGRID) [PMID 25416956]; SIAH2 (BioGRID) [PMID 16888801]; SNX3 (IntAct/BioGRID) [PMID 26186194, 28514442]; SPRY1 (IntAct/BioGRID) [PMID 15004239, 25416956]; SPRY4 (BioGRID) [PMID 15004239]; STK16 (IntAct/BioGRID) [PMID 25416956]; TCAF1 (IntAct/BioGRID) [PMID 25416956]; TES (IntAct/BioGRID) [PMID 28514442]; TESK1 (BioGRID) [PMID 17974561].
SPRY2 interacts with TMEM14B (BioGRID) [PMID 21516116]; TNS2 (IntAct/BioGRID) [PMID 25814554]; TOP3B (BioGRID) [PMID 35748872]; TRAF2 (IntAct/BioGRID/HPRD) [PMID 16189514]; TRIM51 (IntAct/BioGRID) [PMID 16189514]; TXNDC5 (BioGRID) [PMID 25416956]; UBASH3A (IntAct/BioGRID) [PMID 21516116, 25416956, 32296183]; UBASH3B (IntAct/BioGRID) [PMID 25416956]; UBE2D2 (IntAct/BioGRID) [PMID 26186194, 28514442]; UBE2E3 (BioGRID) [PMID 26186194]; UBR1 (IntAct/BioGRID) [PMID 21900206]; USP20 (IntAct/BioGRID) [PMID 25416956]; VANGL1 (BioGRID) [PMID 26186194]; VANGL2 (BioGRID) [PMID 26186194]; VHL (BioGRID) [PMID 22006925]; VPS25 (BioGRID) [PMID 21543492]; VPS36 (BioGRID) [PMID 21543492]; YTHDC1 (BioGRID) [PMID 34048709]; ZBTB16 (IntAct/BioGRID) [PMID 21900206]; ZDHHC13 (BioGRID) [PMID 33961781]; ZDHHC17 (IntAct/BioGRID) [PMID 24705354, 25416956, 26186194, 28514442, 33961781]; ZFP36 (BioGRID) [PMID 21784977]; ZNF266 (IntAct/BioGRID) [PMID 21900206]; ZNF417 (IntAct/BioGRID) [PMID 25416956]; ZNF587 (IntAct/BioGRID) [PMID 25416956].